ZBTB2 (zinc finger and BTB domain containing 2)
Homo sapiens, ChEA3 tissue library, osteoblast

Content: genes co-expressed with the factor in samples of this tissue

Co-expressed genes (300):
ZNF367, BRI3BP, PRPS2, RMI1, UCHL5, CEP15, MRM2, DCLRE1B, IWS1, TTF1, SMIM15, SLC35B1, C18orf54, TRA2B, LRRCC1, RIOK1, SERBP1, FABP5P7, FABP5, FBXO45, AGPAT5, PAGR1, PIGW, TIMM21, HMGB1P3,
GTF2H3, USP1, PAK1IP1, DCK, DOK5, RADX, ERG, DSCC1, RPF2, TUBB3, ICAM3, BEND3, FIGNL1, LOC102724594, CEP83, PDSS1, RRP15, DLAT, ARPC1A, ACRV1, CHST6, MAK16, IER3IP1, SEC61B, EDA,
NANOS3, BMS1, MIS18A, FERMT1, MSANTD3-TMEFF1, NPM1P9, PAQR4, CEP41, DUSP12, SMC3, DSTNP2, TRMT6, ZNF730, ZNF93, GNG2, RTRAF, NUFIP1, DIRAS1, TRIP4, CPAP, BMAL2, LRRC40, OTUD7A, SLF1, TRPC3,
ZNF830, PPIL4, FGFRL1, PEMT, RPS28P7, AMD1, RP11-343C2.9, ENOPH1, LTV1, TLCD3A, GNG5, GGCT, PBDC1, GNPNAT1, CHMP6, CHCHD4, HPF1, TAF1A, ANO1, NIFK, FARSB, BCL7B, SUSD3, RNF138, C4orf46,
MCM6, REEP1, LGI2, NFATC2, ING2, SEZ6L, KCNQ5, SEC23B, MPHOSPH6, UBE2K, WDHD1, OR7E47P, CYCS, DR1, SRSF1, RPSAP70, ATOH8, RP11-673C5.1, THAP10, CDK2AP1, CBX3, KITLG, EBNA1BP2, CIB1, BAZ1A,
CCDC15, DDIAS, CCT6A, GAREM2, CGAS, TUBB6, CHD1L, SNRPB2, ZNRD2, PKP1, FANCB, DIRAS3, TEX30, GNL2, SRSF7, CARMIL2, GTF3C6, MZT1, ZC3H15, RP11-989E6.13, DBF4, PWP1, CTC-429P9.4, RBBP8, ZNF738,
BRCA1, MYB, TIPE3, KREMEN2, FAM111B, DCPS, TFDP1, E2F8, ZNF100, BAZ1B, TUBGCP3, PHAX, CNOT9, ADCY1, RHOC, ELAC1, BNIP3P17, MSANTD3, GALNT9, NOP58, DHRS4L2, NOL7, HNRNPR, IFNWP19, SLC25A15,
B4GALT2, LEO1, SEH1L, CCNE2, LIN7B, MPHOSPH10, RNASEH1, PLEKHO1, COX20, RBM3, SPDL1, HOMER2, EIF1AX, UHRF1, DUS4L, SMAP2, PITHD1, ZNF670, PI4K2B, TOMM20, HAUS6P3, CENPS, ARF5, RBL1, FUOM,
TCF19, CFAP45, EMP3, TCHP, DDX21, AF131216.1, PDCL3, GLRX2, GUF1, CHEK1, FNDC10, LRRC4, XYLT1, METTL18, TPM4, PLGRKT, DYNLL1, EYA2, FCRLA, AC141586.5, WIF1, SCFD2, GJC1, KRT75, MCM10,
UBTF, QNG1, SNRPA1, FAM178B, NAA50, HNRNPCP1, RASA4, EEF2KMT, SKA1, CDR1, OSBPL6, RP11-756P10.1, MAMLD1, SMAD9, NR2C2AP, RASSF1, AIMP1, GREM2, FCER1G, GPR19, CTD-2116N17.1, TTC4, POLQ, PUM3, WDR4,
MRPL3, WDR53, DTL, AC004057.1, RHOG, RP11-603B24.2, ZMYND19, ADAMTS4, KHDRBS1, PFDN1, PEG10, ORC5, SLC18A2, CCM2, GRID1, RSRC2, MED10, MRPL19, HGH1, SMS, LNP1, DUSP15, RPL7AP71, OSTF1, BAIAP2,
GPATCH11, ZNF492, MAP6D1, CNRIP1, SNAI2, RRS1, RBM8A, PRMT2IP, CHCHD6, SSR2, PLEKHA8P1, C5orf34, SRM, RIIAD1, TXNDC2, AGAP2, SEPHS1, DNAAF10, SYS1-DBNDD2, RP11-529K1.3, FAM86B2, CHCHD3, CCK, RABIF, POP1
